DGIdb Drug Targets 2026
Organism: Homo sapiens
Source: Harmonizome
Sets of proteins targeted by drugs by data aggregation

UBE2T, AKT3, AKT2, AKT1, SMAD3, AR (MK-2206; An organic heterotricyclic compound that is [1,2,4]triazolo[3,4-f][1,6]naphthyridin-3(2H)-one substituted at positions 8 and 9 respectively by 4-(1-aminocyclobutyl)phenyl and phenyl groups. (Chemical Entities of Biological Interest Ontology, CHEBI_67271))
ABCB1, CYP3A4 (POSACONAZOLE)
APLNR (MM07)
AR (CARBOSULFAN; A 1-benzofuran that has formula C20H32N2O3S. (Chemical Entities of Biological Interest Ontology, CHEBI_38476))
RORA, APOE, NFE2L2 (CHOLESTEROL)
SLC22A5 (CARNITINE)
ADCY2 (FD1)
KCNN3, KCNN2, KCNN4, KCNN1 (NS309)
LPAR4, LPAR2, LPAR3, LPAR1 (AM966)
BUB1 (BAY-524)
ANPEP, GLI1, UBA2, SAE1, GPBAR1, GSK3B (BETULINIC ACID; A pentacyclic triterpenoid that is lupane having a double bond at position 20(29) as well as 3beta-hydroxy and 28-carboxy substituents. It is found in the bark and other plant parts of several species of plants including Syzygium claviflorum. It exhibits anti-HIV, antimalarial, antineoplastic and anti-inflammatory properties. (Chemical Entities of Biological Interest Ontology, CHEBI_3087))
AR (MESTANOLONE)
RPS6KB2, AKT2, RPS6KB1, AKT3, AKT1 (XL-418)
ADORA2B, ADORA1, ADORA3, ADORA2A (PSB603)
ATM (A011)
CETP (ANACETRAPIB)
ABCB1 (LANIQUIDAR)
ADORA2B, ADORA1, ADORA3, ADORA2A (MRS1191)
AVPR1A (SRX-246)
ALOX15, CYP3A4 (PTAEROXYLIN)
MAPK13, MAPK12, MAPK11, MAPK14, ABCB1 (MILTIRONE)
AR (TRIMETHYL-OCTADECYL-AMMONIUM CHLORIDE)
SOS1, NRAS, BRAF (BI-3406)
BIRC2, XIAP (TOLINAPANT)
HBB (BETIBEGLOGENE AUTOTEMCEL)
CSF2, SMN1, TOP2A, AR (ACLARUBICIN)
PTAFR (CV-6209)
ADRA1A, DRD2 (MEPHENTERMINE)
CD2, HMOX1, ANPEP, G6PD, TP53 (ZINC CHLORIDE)
CBX1, PLK1, HPGD, ALDH1A1, KDM4A (AMBUNOL)
